Enlarged epiphyses of the phalanges of the hand
Homo sapiens, Human Phenotype Ontology gene annotations

Abnormally large size of the epiphyses of the phalanges of the fingers with respect to age-dependent norms.

Identifier: HP:0010231
Synonyms: Enlarged end part of finger bones; Enlarged epiphyses of the fingers; Enlarged phalangeal epiphyses
Parent terms: is a Abnormal epiphysis morphology of the phalanges of the hand; is a Enlarged epiphyses
Child terms with annotated genes: Enlarged epiphyses of the 3rd finger (1); Enlarged epiphyses of the 2nd finger (1); Enlarged epiphyses of the middle phalanges of the hand (1); Enlarged epiphyses of the proximal phalanges of the hand (1)

Genes with this phenotype in their diseases (1):
- TRAPPC2 (trafficking protein particle complex subunit 2): Spondyloepiphyseal dysplasia tarda (ORPHA:93284, occasional)

Further genes annotated to more specific terms (1):
GDF5
